Organism: Homo sapiens
Source: Gene Ontology annotations
Aspect: molecular function
Evidence codes: EXP inferred from experiment; IBA biological aspect of ancestor; IEA electronic annotation; IMP mutant phenotype

Genes annotated directly (6):
- CYP1B1 (cytochrome P450 family 1 subfamily B member 1): enables, EXP PMID:10426814; IEA
- CYP3A4 (cytochrome P450 family 3 subfamily A member 4): enables, EXP PMID:15764715; EXP PMID:20702771; EXP PMID:2732228; IMP PMID:3259858; 2 more
- CYP3A43 (cytochrome P450 family 3 subfamily A member 43): enables, IBA
- CYP3A5 (cytochrome P450 family 3 subfamily A member 5): enables, EXP PMID:2732228; IBA; IEA
- CYP3A7 (cytochrome P450 family 3 subfamily A member 7): enables, EXP PMID:9555064; IBA; IEA
- CYP46A1 (cytochrome P450 family 46 subfamily A member 1): enables, EXP PMID:14640697; IEA

GO term: testosterone 6-beta-hydroxylase activity
Catalysis of the reaction: O2 + reduced [NADPH--hemoprotein reductase] + testosterone = 6beta,17beta-dihydroxyandrost-4-en-3-one + H+ + H2O + oxidized [NADPH--hemoprotein reductase].
Identifier: GO:0050649
Synonyms: testosterone 6b-hydroxylase activity
Parent terms: is a steroid hydroxylase activity
